Organism: Xenopus tropicalis
Source: Gene Ontology annotations
Aspect: molecular function
Evidence codes: IBA biological aspect of ancestor

Genes annotated directly (1):
- agrn (agrin): enables, IBA

GO term: transmembrane receptor protein tyrosine kinase activator activity
Binds to and increases the activity of a transmembrane receptor protein tyrosine kinase.
Identifier: GO:0030297
Parent terms: is a protein tyrosine kinase activator activity; is a signaling receptor activator activity
